GO term: negative regulation of platelet aggregation
Species: Xenopus tropicalis
Database: Gene Ontology annotations
Description: Any process that decreases the rate, frequency or extent of platelet aggregation. Platelet aggregation is the adhesion of one platelet to one or more other platelets via adhesion molecules.
Identifier: GO:0090331
Parent terms: is a negative regulation of platelet activation; is a negative regulation of homotypic cell-cell adhesion; is a regulation of platelet aggregation
Regulates: negatively regulates platelet aggregation
Aspect: biological process
Evidence codes: IEA electronic annotation

Genes annotated directly (1):
- tmx1 (thioredoxin-related transmembrane protein 1): acts upstream of or within, IEA
